Relations of Homo sapiens HES6 in MSigDB transcription factor motif sets, through Pathway Commons

HES6 has its expression controlled by LEF1; LMO2; MEIS1; MYB; MYOD1; REPIN1; TAL1; TCF3; TFAP4.